PMC3116645__F1
Homo sapiens, Harmonizome dataset PFOCR Pathway Figure Associations 2023

Mammalian target of rapamycin (mTOR) signaling pathway (Pathway Figure Optical Character Recognition, )

Study: PMC3116645
Link: https://pfocr.wikipathways.org/figures/PMC3116645__F1.html
Set type: pathway

Genes (7):
- IGF1 (insulin like growth factor 1)
- IRS1 (insulin receptor substrate 1)
- MLST8 (MTOR associated protein MLST8)
- MTOR (mechanistic target of rapamycin kinase)
- PDK1 (pyruvate dehydrogenase kinase 1)
- RHEB (Ras homolog, mTORC1 binding)
- RICTOR (RPTOR independent companion of MTOR complex 2)
